# normal mitotic checkpoint complex assembly

Organism: Schizosaccharomyces pombe
Source: PomBase single-locus phenotype annotations

A cellular process phenotype observed in the vegetative growth phase of the life cycle in which mitotic checkpoint complex assembly is normal (i.e. indistinguishable from wild type).

Genes whose perturbation gives this phenotype (4):
- apc14 (anaphase-promoting complex subunit Apc14): apc14delta (deletion, Western blot assay) PMID:28366744
- apc15 (anaphase-promoting complex platform subcomplex scaffold subunit Apc15): apc15delta (deletion, Western blot assay) PMID:28366744
- mad2 (mitotic spindle checkpoint protein Mad2): mad2-S92A (amino_acid_mutation, Not assayed or wild type, Western blot assay) PMID:26882497
- mad3 (mitotic spindle checkpoint protein Mad3): mad3-C9A (amino_acid_mutation, Not assayed or wild type, Western blot assay) PMID:26882497

Identifier: FYPO:0005783
Synonyms: normal MCC assembly; normal mitotic checkpoint complex assembly during vegetative growth
Parent terms: is a normal protein complex assembly during vegetative growth
